Organism: Homo sapiens
Source: Harmonizome dataset HMDB Metabolites of Enzymes
Set type: metabolite
Association: protein-metabolite associations by manual literature curation
Measurement: association by literature curation

Genes (42):
- ABHD4 (abhydrolase domain containing 4, N-acyl phospholipase B)
- ATP10A (ATPase phospholipid transporting 10A (putative))
- ATP10B (ATPase phospholipid transporting 10B (putative))
- ATP10D (ATPase phospholipid transporting 10D (putative))
- ATP11A (ATPase phospholipid transporting 11A)
- ATP11B (ATPase phospholipid transporting 11B (putative))
- ATP11C (ATPase phospholipid transporting 11C (ATP11C blood group))
- ATP8A1 (ATPase phospholipid transporting 8A1)
- ATP8A2 (ATPase phospholipid transporting 8A2)
- ATP8B1 (ATPase phospholipid transporting 8B1)
- ATP8B2 (ATPase phospholipid transporting 8B2)
- ATP8B3 (ATPase phospholipid transporting 8B3)
- ATP8B4 (ATPase phospholipid transporting 8B4 (putative))
- ATP9A (ATPase phospholipid transporting 9A)
- CEPT1 (choline/ethanolamine phosphotransferase 1)
- NAPEPLD (N-acyl phosphatidylethanolamine phospholipase D)
- PEBP1 (phosphatidylethanolamine binding protein 1)
- PEBP4 (phosphatidylethanolamine binding protein 4)
- PEMT (phosphatidylethanolamine N-methyltransferase)
- PISD (phosphatidylserine decarboxylase)
- PLA2G10 (phospholipase A2 group X)
- PLA2G12B (phospholipase A2 group XIIB)
- PLA2G1B (phospholipase A2 group IB)
- PLA2G2D (phospholipase A2 group IID)
- PLA2G2E (phospholipase A2 group IIE)
- PLA2G2F (phospholipase A2 group IIF)
- PLA2G3 (phospholipase A2 group III)
- PLA2G4A (phospholipase A2 group IVA)
- PLA2G4B (phospholipase A2 group IVB)
- PLA2G5 (phospholipase A2 group V)
- PLA2G6 (phospholipase A2 group VI)
- PLD1 (phospholipase D1)
- PLD2 (phospholipase D2)
- PLD3 (phospholipase D family member 3)
- PLD4 (phospholipase D family member 4)
- PLSCR1 (phospholipid scramblase 1)
- PLSCR2 (phospholipid scramblase 2)
- PLSCR3 (phospholipid scramblase 3)
- PLSCR4 (phospholipid scramblase 4)
- PLSCR5 (phospholipid scramblase family member 5)
- PLTP (phospholipid transfer protein)
- SELENOI (selenoprotein I)

Set: PE(16:0/22:0)
Link: http://www.hmdb.ca/metabolites/HMDB08940
